# GOBP_REGULATION_OF_GLUTAMATE_RECEPTOR_SIGNALING_PATHWAY

Organism: Mus musculus
Source: MSigDB 2026.2.Mm, GO biological process

regulation of glutamate receptor signaling pathway

Members (16):
Shank3 Frrs1l Fyn Prnp Nlgn3 Ccr2 Necab2 Cx3cl1 Ccl2 Unc13a Ifng Ephb2 Adrb2 Ifngr2 Grip1 Pick1

Exact source: GO:1900449
